# PD139599

Organism: Homo sapiens
Source: Probes & Drugs

Targets (4):
- F13A1 (coagulation factor XIII A chain): covalent; biochemical pActivity 6.7
- TGM1 (transglutaminase 1): biochemical pActivity 5.51
- TGM2 (transglutaminase 2): covalent; biochemical pActivity 5.92; cellular pActivity 5.92
- TGM3 (transglutaminase 3): covalent
